dihydrofolate metabolic process
Bos taurus, Gene Ontology annotations

The chemical reactions and pathways involving dihydrofolate, the dihydroxylated derivative of folate.

Identifier: GO:0046452
Synonyms: dihydrofolate metabolism
Parent terms: is a folic acid-containing compound metabolic process; is a dicarboxylic acid metabolic process
Aspect: biological process
Evidence codes: IBA biological aspect of ancestor

Genes annotated directly (1):
- DHFR (dihydrofolate reductase): involved in, IBA
